GOBP_NEGATIVE_REGULATION_OF_B_CELL_PROLIFERATION
Mus musculus, MSigDB 2026.2.Mm, GO biological process

negative regulation of B cell proliferation

Exact source: GO:0030889

Members (19):
Lyn, Pawr, Tnfrsf21, Ctla4, Atm, Inpp5d, Rc3h1, Fcgr2b, Casp3, Btk, Cd24a, Cdkn2a, Cd300a, Tyrobp, Il10, Tnfrsf13b, Prdm1, Pkn1, Btla
